Organism: Homo sapiens
Source: Enrichr library Enrichr Submissions TF-Gene Coocurrence
Set type: genes that most often occur with a transcription factor in gene lists submitted by users
Resource: http://amp.pharm.mssm.edu/Enrichr

Genes (299):
ABAT, ABCA1, ABCA2, ABLIM1, ACTA2, ACTN1, ADGRG1, AGRN, AHNAK, AIF1L, ALCAM, ANK1, ANK3, APOE, APP, ARHGEF17, ATP1B1, AURKB, AUTS2, BCAM, BCL9L, BHLHE40, BMP1, BTG2, CA2,
CACNA1A, CADM1, CADM4, CAVIN1, CCN1, CCN2, CCND1, CCND2, CD44, CD82, CD9, CDH1, CDH2, CDH3, CDKN1A, CDKN1C, CELSR1, CELSR2, CHD6, CHEK2, CKB, CLMN, CLU, COL18A1, COL1A1,
COL4A1, COL4A2, COL4A5, COL5A1, COL6A1, COL7A1, CPE, CRIP2, CSRP1, CTDSP2, CXCL12, CYFIP2, DAB2IP, DAG1, DBN1, DDAH1, DDIT4, DDR1, DDR2, DHCR24, DHRS3, DLC1, DNPEP, DOCK9, DPYSL2,
DPYSL3, DST, DUSP1, DUSP6, EFNA1, EFNA2, EFNB2, EGFR, EGR1, EMP2, ENAH, ENC1, ENPP2, EPAS1, EPHA2, EPHB3, EPHX1, EPS8L2, ERBB2, ERBB3, ERRFI1, EZR, FADS1, FADS2, FANCA,
FASN, FAT1, FGFR1, FGFR2, FGFR3, FLNA, FLNB, FLNC, FN1, FOS, FOSL2, FOXO1, FRAS1, FZD2, FZD7, FZD9, GAS6, GDF15, GJA1, GLUL, GPC1, GPRC5B, GSN, HHAT, HOOK1,
HOOK2, HSPB1, HSPG2, HTRA1, ICAM1, ID1, ID2, ID3, IGF1R, IGFBP2, IGFBP5, IGFBP7, IGSF3, IRS2, ISYNA1, ITGA3, ITGA6, ITGB4, ITGB5, ITGB8, ITM2C, ITPR3, JAG1, JUN, JUP,
KANK1, KIF1A, KRT18, LAMA5, LAMB1, LAMB2, LDLR, LFNG, LGALS3BP, LIFR, LIMCH1, LITAF, LMNA, LRATD2, LRIG1, LRP1, LRP4, LTBP3, LTBP4, MCAM, MDK, MEGF6, MFGE8, MGLL, MLF2,
MMP14, MMP15, MMP2, MRC2, MRTFA, MT2A, MTSS2, MYH10, MYLK, MYO10, MYO1B, MYO6, NAV1, NAV2, NCOA3, NCOR2, NDRG1, NDRG2, NES, NFIB, NFIX, NOTCH1, NOTCH2, NOTCH3, NPPC,
NRBP2, NREP, NRP1, NRP2, PALLD, PCDH1, PCDHB16, PDGFRB, PDLIM7, PDPK1, PHGDH, PHLDB1, PIGU, PKN1, PLAU, PLEC, PLEKHB1, PLK2, PLPP3, PLTP, PLXNA1, PLXNA2, PLXNB2, PLXND1, PMEPA1,
PODXL, PPL, PRG2, PRKCSH, PRNP, PRXL2A, PTK7, PTP4A3, PTPN13, PTPN14, PTPRF, PTPRS, PTPRU, PTPRZ1, PXDN, RALGDS, RAP1GAP, RAPGEF3, RBP1, RGMA, RHOB, SDC4, SEMA3B, SEMA3F, SEMA6A,
SERPINB8, SERPINE2, SERPINH1, SGK1, SLC2A1, SLC40A1, SLC7A5, SMAD3, SMIM29, SMO, SORBS2, SORL1, SORT1, SOX4, SOX9, SPARC, SREBF1, SULF2, SYNE2, SYNPO, TGFB2, TGFBI, TGFBR3, TGM2, THBS1,
TIMP3, TINAGL1, TJP2, TMEM132A, TNC, TNS1, TNS2, TNS3, TPM1, TRIM2, TSC22D1, TTYH3, TXNIP, UNC5B, VCAN, VCL, VEGFA, VIM, VSIG2, WDR6, WWC1, ZFHX3, ZFP36L1, ZMIZ1

Set: PLXNB1
